Organism: Homo sapiens
Source: DSigDB
Evidence: text mining of abstracts

Genes named with it (1):
- KIF11 (kinesin family member 11): PMID 20227420, 20542426, 22691177, 21127071, 23247925, 20597485

Compound: monastrol
